Organism: Sus scrofa
Source: Gene Ontology annotations
Aspect: biological process
Evidence codes: IEA electronic annotation; ISS sequence or structural similarity

Genes annotated directly (1):
- TGFB1 (transforming growth factor beta 1): involved in, ISS; IEA

Genes annotated directly: involved in, IEA (11):
ANGPT2 ANGPT4 APOE ATP2B4 GADD45A JUP MECP2 RGCC THBS1 TNF VASH1

Further genes annotated to more specific terms (8):
- CARD10 (caspase recruitment domain family member 10)
- DLL4 (delta like canonical Notch ligand 4)
- HDAC5 (histone deacetylase 5)
- MEOX2 (mesenchyme homeobox 2)
- NOTCH1 (notch receptor 1)
- PDCD10 (programmed cell death 10)
- SPRED1 (sprouty related EVH1 domain containing 1)
- TBXA2R (thromboxane A2 receptor)

GO term: negative regulation of blood vessel endothelial cell migration
Any process that stops, prevents, or reduces the frequency, rate or extent of the migration of the endothelial cells of blood vessels.
Identifier: GO:0043537
Synonyms: down regulation of blood vessel endothelial cell migration; down-regulation of blood vessel endothelial cell migration; downregulation of blood vessel endothelial cell migration
Parent terms: is a negative regulation of endothelial cell migration; is a regulation of blood vessel endothelial cell migration
Regulates: negatively regulates blood vessel endothelial cell migration
Child terms with annotated genes: negative regulation of cell migration involved in sprouting angiogenesis (9)
